Pantothenate kinase-associated neurodegeneration
Homo sapiens, Enrichr library Rare Diseases AutoRIF ARCHS4 Predictions

Set type: genes associated with a disease
Resource: https://amp.pharm.mssm.edu/geneshot/

Genes (200):
ABCA2, ABCD1, ABR, ACAA1, ACAP3, ACSL1, ACSM5, ADIPOR1, ADIPOR2, AGAP3, AGPAT3, AGT, ALAD, ALDH4A1, AMBP, AMDHD2, ANAPC2, AP1B1, AP5B1, APOC1, APOC4-APOC2, APOE, APOH, ARAP1, ARG1,
ARHGEF10L, ARHGEF11, ARHGEF2, ARL8A, ASGR2, ASPNAT, ATG9A, ATP6V0C, ATXN7L3, BAG6, BCL2L1, BLVRB, BSG, C2, C4A, C8A, C8B, CAMKK2, CAMTA2, CD14, CD68, CDC34, CEBPB, CERS2, CHMP4B,
CLCN7, CLPTM1, CLUH, CMTR1, CPB2, CREG1, CTSA, CTSD, CTSZ, CYP27A1, CYP2C9, DENND5A, DGKZ, DMTN, DNAJB2, DNAJC5, DNM2, DPP7, EHBP1L1, EIF2AK1, EPHX1, F2, FCGRT, FGA, FGB,
FGL1, FKBP8, FOXO4, FURIN, GAA, GAK, GAS7, GJB1, GLUD1, GNB2, GRAMD1A, GRINA, GRN, GSK3A, HCK, HCN2, HGD, HIRA, HPR, IGF2R, IGSF8, IKBKG, ILRUN, IQSEC1, ISY1-RAB43,
ITIH1, ITIH3, ITIH4, ITPK1, KCNAB2, KIAA0930, KLF16, LAMP1, LDHD, MAFG, MAN2B1, MAP3K10, MAP3K11, MAT1A, MED25, MGAT1, MINK1, MOB3C, MPP1, MST1, MYO9B, NACC2, NADK, NAGLU, NCF2,
NCOA4, NEURL4, NINJ1, NOP9, NPL, NUCB1, OGFR, ORM1, ORM2, OSCAR, OSGIN1, PACSIN2, PAH, PC, PCYT2, PDXK, PI4KA, PILRA, PLEKHM2, PLEKHO2, PLG, PNPLA6, POR, PPIF, PPP1R9B,
PPP3R1, PPP6R1, PPP6R2, PRKAR1B, PRKCD, PROC, PSAP, PTPA, RAB35, RAB5C, RAP1GAP, RILP, RUSF1, RXRA, SBF1, SBNO2, SCAF1, SERPINF2, SIRPA, SLC15A3, SLC22A1, SLC25A18, SLC66A2, SMG5, STK40,
TAOK2, TF, TFE3, TFR2, TLN1, TMBIM1, TMEM127, TMEM63B, TMT1A, TNIP1, TOLLIP, TOM1, TPCN1, TRIM25, TSC22D4, UPF1, USF2, USP12, USP19, WBP2, WDR81, WDTC1, XAB2, ZER1, ZNF710
